Murine polyomavirus strain A3: curated Gene Ontology annotations
Source: UniProt-GOA
Evidence codes: ISS sequence or structural similarity

host cell nucleus (cellular component, GO:0042025)
- P0DOJ5 (Large T antigen): located in, ISS
- P03091 (Major capsid protein VP1): located in, ISS
- P68834 (Small t antigen): located in, ISS

3'-5' DNA helicase activity (molecular function, GO:0043138)
- P0DOJ5: enables, ISS

ATP hydrolysis activity (molecular function, GO:0016887)
- P0DOJ5: enables, ISS
